Organism: Mus musculus
Source: TransmiR v3, ChIP-seq

Level 1: binding at a predicted promoter (5):
- mmu-mir-5113
- mmu-mir-6236
- mmu-mir-7657
- mmu-mir-101c
- mmu-mir-5119

Level 2: binding at a promoter supported by high-throughput data (4):
- mmu-mir-6899
- mmu-mir-7024
- mmu-mir-6998
- mmu-mir-7237

Transcription factor: Mrtfa (myocardin related transcription factor A)
